GO term: tumor necrosis factor receptor superfamily complex
Species: Xenopus tropicalis
Database: Gene Ontology annotations
Description: A receptor complex that contains one or more members of the tumor necrosis factor (TNF) receptor superfamily.
Identifier: GO:0002947
Parent terms: is a signaling receptor complex
Aspect: cellular component
Evidence codes: IBA biological aspect of ancestor

Genes annotated directly (1):
- tradd (TNFRSF1A-associated via death domain): part of, IBA
